GO term: tRNA (m7G46) methyltransferase complex
Species: Drosophila melanogaster
Database: Gene Ontology annotations
Description: A protein complex involved in the catalysis of the formation of the modified nucleotide 7-methylguanine (at position 46 in certain tRNAs, such as tRNA(phe) and tRNA(met). In yeast, it is a heterotetramer of two subunits, Trm8 (catalytic) and Trm82 (WD repeat).
Identifier: GO:0106143
Synonyms: Trm8-Trm82 complex; tRNA (m7G46) methyltransferase; tRNA m7G methylation complex
Parent terms: is a tRNA methyltransferase complex
Aspect: cellular component
Evidence codes: IEA electronic annotation; IPI physical interaction; ISS sequence or structural similarity

Genes annotated directly (2):
- wuho (wuho): part of, IPI PMID:39317727; IPI with CG4045 PMID:39317727; ISS
- CG4045 (uncharacterized protein): part of, IPI PMID:39317727; IPI with wuho PMID:39317727; ISS; IEA
